Organism: Homo sapiens
Source: ChEA3 tissue library, urinary
Content: genes co-expressed with the factor in samples of this tissue

Co-expressed genes (300):
NMNAT3 ATP1B1 HOXD8 RXFP1 NPY5R SLC30A9 ENAM ZMYND12 TMEM207 MDH1B PREPL PTGER3 KLHDC9 PLCL1 RP4-798A17.5 FTOP1 PPARGC1A CDKL2 CRYZ LRP2 GIPC2 KCNJ10 ALLC GMNC ARHGAP24
RP11-766F14.2 ACADM HIBCH AK4 GRAMD1C ETFDH WDSUB1 PTH2R SNX4 PRKAA2 UPP2 IVNS1ABP SEPSECS ALDH9A1 EPCAM LYPLAL1 STAP1 CIR1P2 TAFA1 CFAP57 GMCL1P2 EIF2S2P2 AC006994.3 PJVK ESRRG
SYPL2 ABLIM2 MYOZ2 SNHG28 MTCO1P46 PKP4 TRAM1L1 GTF2A1L HNRNPDLP2 MTND5P16 DIRAS3 PFKFB2 RP11-359I18.1 AC008074.5 PFN4 MTND2P23 PTGES3P2 CETN4P SUMO1P2 PDE1A LYG1 LRRC66 RP11-568K15.2 DNAJC19 AMIGO1
RP11-55C6.1 RP11-142L1.3 MTARC2 TNNI3K AC098614.2 AC068724.1 GAPDHP27 AC006335.11 RP11-111H13.1 RP4-700A9.1 PDCL3P4 RP11-580P21.1 RP1-206D15.5 MTATP6P1 DDAH1 AC066615.1 RP11-50D9.4 RP11-134N8.2 EAF2 RP11-334A14.2 AC006427.2 THPO ZBBX RP11-296O14.2 RP11-731J8.1
P2RY12 CCDC181 ELOCP21 AC108868.3 DPRXP1 GDI2P2 YBX1P3 KCTD8 MTND5P25 RP11-382D8.3 TIGD4 RP11-545A16.3 RP11-341N2.5 PCYOX1 MTND2P14 SLC26A9 RP11-4K3__A.3 AC016909.2 LAMTOR5P1 SUCNR1 RP11-157F20.1 CALR4P FBXL5 TMPRSS11CP RP11-588L15.1
OR2T10 NDUFB4P1 GAPDHP32 A4GNT MSTN NDUFAF4P3 PABPC1P7 PRSS42P CLDN16 RP11-392O18.2 RP11-20I20.1 RP11-488L18.6 VPS26AP1 HSPA8P19 ATP6V0E1P2 LRRIQ3 MTND4P23 ABHD6 SCP2 HSPA8P18 LYG2 PEX11B RP4-635A23.4 RP11-231E6.3 COPS8P2
RP11-311B14.1 RP11-390G14.1 TBCAP3 RP11-386I14.3 PLSCR2 AC140076.1 RLIMP2 RP11-453E17.4 RP11-272L13.4 MTATP8P1 WDR82P1 ASB17 COA5 CD1E RP11-365D23.4 RP11-739N20.3 ANK2 AC018892.3 CFAP276 DNAH6 SULT1C2 FMO4 RP11-218C23.1 GAPDHP49 ERO1B
RP11-690I21.1 CBX5P1 RP4-657E11.10 AC009237.2 AC019070.1 RP11-420C9.1 BBS12 AC016577.1 VPS26BP1 GAPDHP33 HSPE1P19 LHCGR PPP1R21 GS1-304P7.2 TMEM150C KLHL2P1 SERBP1P5 CIMAP3 AC097721.1 CFAP36 CWH43 SEC62 OSCP1 AC074367.1 RP11-529H22.1
PECR HSPE1P13 TFCP2L1 RP11-592P9.3 FAM149A TRIM42 TBCAP2 NPM1P39 CTBS MTND4LP13 NPM1P41 CH17-13I23.1 RP11-384A12.1 RP11-1008M1.1 MIX23P3 RP11-562I5.1 FCF1P7 MTAPP2 LRRC39 LTV1P1 PPP1R8P1 AK2P2 MOB1B RP11-430L17.1 AC006994.1
MTND2P29 ILDR1 EEF1B2P7 RP11-163G10.4 FCF1P2 PDC NDUFB1P2 AC090960.1 AXDND1 SETP12 MTND5P5 VDAC2P3 AGGF1P10 AC009302.2 AC007256.5 AOX3P BANF1P4 AFTPH TXNP6 RP11-551G24.2 RPL21P32 AGGF1P3 MTND3P10 ANGPTL3 DUXAP1
COL6A4P2 DNASE1L3 C1GALT1C1L RPL17P17 ATP1A1 RP11-537I16.2 ABHD10 AC104304.4 GBP7 SLC25A12 RP11-568G11.4 TRIM60P14 RP11-802O23.4 RPL23AP36 RP11-641C17.2 OR2T35 GAPDHP39 HNRNPA1P66 RP3-477M7.5 TPM3P7 AC012065.5 RP11-312B8.2 LEKR1 RPL21P23 UFSP2
MORN2 SCTR RP11-629F19.1 RP11-431K24.2 AC007016.3 AC007919.19 ACAD11 UBE2V1P2 HSPE1P25 NDUFAF4P4 LDHAL6EP DUTP1 AC019097.7 MICOS10P4 ATP6V1A VAV3 RPS26P15 RP4-566D2.1 ATP1B1P1 RP11-740C1.2 HTR5BP RP11-478C1.8 HMGN1P8 RP5-837O21.2 TMED11P

Transcription factor: ZNF385B (zinc finger protein 385B)
